Organism: Homo sapiens
Source: Rat Genome Database disease ontology annotations
Evidence codes: EXP inferred from experiment; ISO sequence orthology

Genes annotated directly (2):
- IGF1 (insulin like growth factor 1): ISO PMID:16111879
- DHFR (dihydrofolate reductase): EXP from CTD PMID:21310277

Further genes annotated to more specific terms (1):
- SLC46A1 (solute carrier family 46 member 1)

Disease: folic acid deficiency anemia
A nutritional deficiency disease that is characterized by a decrease in red blood cells due to lack of folate, has material basis in insufficient folic acid in diet, hemolytic anemia, alcoholism, and/or certain medicines.
Identifier: DOID:14026
Synonyms: folate-deficiency anaemia; folate-deficiency anemia; folate-deficient megaloblastic anaemia; folic acid deficiencies; folic acid deficiency; folic acid deficiency anaemia
Parent terms: is a anemia; is a Vitamin B Deficiency
Child terms with annotated genes: hereditary folate malabsorption (1)
